Organism: Homo sapiens
Source: Harmonizome dataset DISEASES Text-mining Gene-Disease Association Evidence Scores
Set type: disease
Association: gene-disease associations from automated text-mining of biomedical literature
Measurement: association by text-mining

Genes (7):
- SYP (synaptophysin)
- KRT20 (keratin 20)
- KRT7 (keratin 7)
- BRCA2 (BRCA2 DNA repair associated)
- BRCA1 (BRCA1 DNA repair associated)
- PGR (progesterone receptor)
- CDKN2A (cyclin dependent kinase inhibitor 2A)

Gene list: glycogen-rich clear cell breast carcinoma
